# Arrhythmogenic Right Ventricular Cardiomyopathy

Organism: Homo sapiens
Source: miEAA, miRPathDB WikiPathways mature

microRNAs (24):
- hsa-let-7c-5p
- hsa-miR-1-3p
- hsa-miR-1226-3p
- hsa-miR-1298-5p
- hsa-miR-155-5p
- hsa-miR-199a-5p
- hsa-miR-200a-3p
- hsa-miR-208a-3p
- hsa-miR-208b-3p
- hsa-miR-29a-3p
- hsa-miR-29b-3p
- hsa-miR-30a-5p
- hsa-miR-34a-5p
- hsa-miR-34c-3p
- hsa-miR-3682-3p
- hsa-miR-3938
- hsa-miR-429
- hsa-miR-450a-2-3p
- hsa-miR-4720-5p
- hsa-miR-4799-3p
- hsa-miR-5588-5p
- hsa-miR-605-5p
- hsa-miR-744-5p
- hsa-miR-891b
